dilated cardiomyopathy 1EE
Caenorhabditis elegans, Alliance of Genome Resources disease annotations

A dilated cardiomyopathy that has material basis in mutation in the MYH6 gene on chromosome 14q11.2.

Identifier: DOID:0110453
Synonyms: CMD1EE
Parent terms: is a monogenic disease; is a dilated cardiomyopathy
Evidence codes: IEA electronic annotation

Associated genes (4):
- myo-5 (MYOsin heavy chain structural genes): implicated via orthology, IEA based on MYH6 (Hsa), Myh6 (Mmu)
- myo-3 (Myosin-3): implicated via orthology, IEA based on Myh6 (Mmu)
- unc-54 (Myosin-4): implicated via orthology, IEA based on MYH6 (Hsa), Myh6 (Mmu)
- myo-2 (Myosin-2): implicated via orthology, IEA based on MYH6 (Hsa), Myh6 (Mmu)
